Transcription factor: THAP2 (THAP domain containing 2)
Species: Homo sapiens
Database: ChEA3 tissue library, lymphatic
Content: genes co-expressed with the factor in samples of this tissue

Co-expressed genes (300):
AC010733.5, KMT2E, CTD-2370N5.3, CCR7, FGF9, ZNF430, P2RY10, GPR183, HIVEP2, PINX1, AP000936.1, CCNI, BIRC3, FOXP1, TAF3, RP5-1000K24.2, ZBTB21, MIMS1, TNFAIP6, VEZF1, SLC2A3, SH3KBP1, PAPOLG, ZNF92, MTRNR2L10,
ELF1, NPAT, PPTC7, ARID5B, CCDC59, PRDM2, CDC42SE2, AC004824.1, AC004824.2, ZCCHC7, RP11-62J1.3, GID4, SLAIN2, AMD1P4, TENT4B, RAB39B, GPR18, RPLP2, USP36, CTD-2017C7.3, CCDC174, NDE1, MTRNR2L6, IL1A, SLC5A5,
RP11-712B9.6, ATXN7, ZMYM5, SDE2, ZNF681, RLF, RSBN1, GNA13, CD55, CNOT4, EZR, GPBP1, SMAD3, OR7E115P, MTRNR2L8, DDX18, ZNF284, RNMT, ZNF165, CHRAC1, AC131263.1, TLK1, NR4A2, WHAMM, MAPK1IP1L,
AC005086.2, AL353898.1, FBXO48, CD44, TMEM156, RHOG, CTC-454I21.3, RAB2B, PIAS1, RP11-213G2.3, RP11-254B13.4, AL645728.1, CRLF3, CEP135, NSD3, WDR53, BACH2, AP000580.1, NECTIN4-AS1, RAB21, SCAF4, CCSER2, ISG20L2, SMNDC1, SERTAD2,
SERPINB2, ATP5MFP6, OR7E26P, MXI1, IGHVII-44-3, RAB8B, GSDMA, RP11-1113L8.6, PRDM4, PCDHB1, TAB2, TPT1P10, SLC7A6OS, REL, PABPC1P3, IGLV5-37, ZNF175, RP11-603J24.9, IGKJ5, MTRNR2L2, NRBF2, PHF20, IL1B, RFX7, EVI2B,
RP11-284B18.3, SETD2, PRRC2C, ZNF815P, JARID2, SESN3, CRLF2, WAC, PATL1, RPL7P41, MTCO3P21, NAP1L6P, ZNF280C, C12orf42, MTRNR2L11, OTUD4, RAB33B, RP5-1198O20.5, TRAV8-6, INGX, RPL30, SGTB, ZNF416, PRSS40A, DYNLT3,
ZC3H8, RPL21P123, RPL21P8, NFKB1, RP11-457M11.6, BACH1, SERPINB9, TATDN3, EBLN2, TCP11L1, BOLL, RUBCN, KMT2A, PNLIPP1, SRRM1, CCNK, RNF111, SRFBP1, MKRN2, ZNF292, USP37, PRXL2C, RP11-15P13.1, KDM6B, CCDC62,
HIVEP1, ZIK1P1, SYNRG, CTC-359D24.3, RIOK1, RP11-364B6.2, FYTTD1, FAM193A, SFMBT1, CTA-276O3.4, AKR1B10P2, CNST, TMEM170A, NBR2, IGHVII-23-1, EMSY, IGKV1-6, FOXI3, LETM2, OPRD1, ZSCAN16, MED10, OR7A17, CTC-432M15.3, SLU7,
ARL13B, RP11-382D8.5, PRR19, STC1, TRABD2A, SLC19A4P, AL356289.1, AKR1D1, BAZ1A, PHLPP2, UBE3D, RRP8, CLIP1, AC005176.2, AF111168.1, FAM117B, SELL, TBP, CNBD2, TRAT1, RP11-386I23.1, SIPA1L1, AARD, RNF222, ZNF85,
CXCL3, RP11-731J8.1, PHF3, SIN3A, RP13-130D24.1, INSL3, RP4-756H11.5, IZUMO2, AC074019.2, LY9, MRPS17P1, SRSF12, DNAJB7, CCT6A2P, RHOA, CH17-60O17.11, IGHVII-44-2D, DCP1B, IGKV3D-20, MS4A2, NPAP1, FIP1L1, ZCCHC2, TMEM39A, QTMAN,
ZBTB6, GTF2B, AP1S3, BNIP3P28, MTRNR2L5, CCDC66, MTRNR2L7, ZHX2, THAP6, AC020550.7, TMPPE, GSTT4, RP11-114G11.3, DUSP11, CDKN1B, PHACTR2P1, RP11-483G21.3, NFATC2, AC024060.1, MED17, C9orf78, NONOP2, C18ORF21, SAMSN1, TRAJ25,
SLC12A6, KAT6A, EIF5AP3, RGS17P1, VCPKMT, RIPK2, TMEM105, HSF5, CHRNB1, ATXN2, KIF6, ZNF350, CD28, PHLPP1, MGAT4EP, TRAV26-1, TUBD1, CTD-2547L16.3, BICRAL, TMPRSS11BNL, ZIK1, RP11-807C20.2, LIAS, NIPA2, GTF3AP2
